Cilazapril Action Pathway
Rattus norvegicus, SMPDB, Enrichment Map gene sets

Identifier: SMP0000147
Note: members projected from human orthologs

Genes (3):
- Ace (angiotensin I converting enzyme)
- Ren (renin)
- Agt (angiotensinogen)
